Organism: Canis lupus familiaris
Source: Gene Ontology annotations
Aspect: biological process
Evidence codes: IBA biological aspect of ancestor; IEA electronic annotation; ISS sequence or structural similarity

Genes annotated directly (6):
- ACKR3 (atypical chemokine receptor 3): involved in, IBA
- DEFB110 (defensin beta 110): involved in, IEA; IBA
- ELMO3: involved in, IBA
- KIT (KIT proto-oncogene, receptor tyrosine kinase): involved in, ISS; IEA
- PDGFB (platelet derived growth factor subunit B): involved in, ISS
- RAC1 (Rac family small GTPase 1): involved in, IBA

Genes annotated directly: involved in, IEA (55):
- A0A8I3S210
- A0A8I3SA57
- AGTR1 (angiotensin II receptor type 1)
- AGTR2 (angiotensin II receptor type 2)
- ARHGEF16 (Rho guanine nucleotide exchange factor 16)
- ARRB2 (arrestin beta 2)
- BDKRB1 (bradykinin receptor B1)
- BDKRB2 (bradykinin receptor B2)
- BIN2 (bridging integrator 2)
- CBD103 (beta-defensin 103)
- CCL1 (C-C motif chemokine ligand 1)
- CCL13 (chemokine (C-C motif) ligand 13)
- CCL14 (C-C motif chemokine ligand 14)
- CCL16 (C-C motif chemokine ligand 16)
- CCL17 (C-C motif chemokine ligand 17)
- CCL19 (C-C motif chemokine ligand 19)
- CCL2 (C-C motif chemokine ligand 2)
- CCL20 (C-C motif chemokine ligand 20)
- CCL21 (C-C motif chemokine ligand 21)
- CCL22 (C-C motif chemokine ligand 22)
- CCL24 (C-C motif chemokine ligand 24)
- CCL25 (C-C motif chemokine ligand 25)
- CCL26 (C-C motif chemokine ligand 26)
- CCL28 (C-C motif chemokine ligand 28)
- CCL4 (chemokine (C-C motif) ligand 4)
- CCL5 (C-C motif chemokine ligand 5)
- CCL7 (C-C motif chemokine ligand 7)
- CCL8 (C-C motif chemokine ligand 8)
- CCR9 (C-C motif chemokine receptor 9)
- CMTM1 (CKLF like MARVEL transmembrane domain containing 1)
- CX3CL1 (C-X3-C motif chemokine ligand 1)
- CXCL12 (C-X-C motif chemokine ligand 12)
- CXCL14 (C-X-C motif chemokine ligand 14)
- CXCR2 (C-X-C motif chemokine receptor 2)
- CXCR4 (C-X-C motif chemokine receptor 4)
- DEFB4A (defensin, beta 4A)
- EPHA2 (EPH receptor A2)
- EPHB1 (EPH receptor B1)
- GNA14 (G protein subunit alpha 14)
- GPR183 (G protein-coupled receptor 183)
- GPR25 (G protein-coupled receptor 25)
- HBEGF (heparin binding EGF like growth factor)
- HGF (hepatocyte growth factor)
- HMGB2 (high mobility group box 2)
- HOXB9 (homeobox B9)
- LEF1 (lymphoid enhancer binding factor 1)
- LOC111093726 (uncharacterized LOC111093726)
- LOC119879418 (beta-defensin 107A-like)
- LOC480601 (regakine-1-like)
- LPAR1 (lysophosphatidic acid receptor 1)
- PDGFRA (platelet derived growth factor receptor alpha)
- PIP5K1A (phosphatidylinositol-4-phosphate 5-kinase type 1 alpha)
- PLCB2 (phospholipase C beta 2)
- PRKCD (protein kinase C delta)
- RXFP3 (relaxin family peptide receptor 3)

Genes annotated directly: involved in, IBA; IEA (23):
A0A8I3S2K6, ACKR4, CCL23, CCL3, CCR1, CCR10, CCR2, CCR3, CCR4, CCR5, CCR6, CCR7, CCRL2, CX3CR1, CXCR3, CXCR5, CXCR6, DEFB109B, DEFB114, DOCK4, PDGFRB, RHOG, XCR1

Further genes annotated to more specific terms (45):
PIKFYVE, SLAMF8, CXCL13, CTSG, HSD3B7, FLT1, ITGB2, CXCL16, CXADR, S100A9, SYK, MSMP, PPBP, A0A8I3MUT0, GBF1, FFAR2, LOC106557449, TREM1, VEGFA, ADGRE2, CXCL8, EDNRB, JAML, GPR15LG, CXCL11,
SLC12A2, PTPRO, FCER1G, EGR3, SCG2, LOC119881359, ALOX5, CORO1C, PLEC, A0A8I3N5L4, GAS6, CKLF, LGALS3, RAB13, TAFA4, SRP54, CXCL17, ANXA1, IL16, CXCL10

GO term: cell chemotaxis
The directed movement of a motile cell guided by a specific chemical concentration gradient. Movement may be towards a higher concentration (positive chemotaxis) or towards a lower concentration (negative chemotaxis).
Identifier: GO:0060326
Parent terms: is a chemotaxis; is a cell migration; part of cellular response to chemical stimulus
Child terms with annotated genes: leukocyte chemotaxis (72); cell chemotaxis to fibroblast growth factor (1); endothelial cell chemotaxis (4); smooth muscle cell chemotaxis (1)
